mitral valve prolapse
Xenopus laevis, Alliance of Genome Resources disease annotations

A mitral valve disease where one or both of the cusps of the mitral valve bulge or collapse backward in the left atrium during systole.

Identifier: DOID:988
Synonyms: Barlow's syndrome; Barlow syndrome; click murmur syndrome; click-murmur syndromes; floppy mitral valve; floppy mitral valves
Parent terms: is a mitral valve disease; is a Heart Valve Prolapse
Child terms with annotated genes: X-linked cardiac valvular dysplasia (2); Frank-Ter Haar syndrome (2)
Evidence codes: IEA electronic annotation

Associated genes (16):
- dzip1.L (DAZ interacting zinc finger protein 1 L homeolog): implicated via orthology, IEA based on DZIP1 (Hsa)
- fbn1.L (fibrillin 1 L homeolog): implicated via orthology, IEA based on FBN1 (Hsa)
- ace.L (angiotensin I converting enzyme L homeolog): implicated via orthology, IEA based on ACE (Hsa)
- dchs1.S (dachsous cadherin-related 1 S homeolog): implicated via orthology, IEA based on DCHS1 (Hsa)
- des.2.S (desmin, gene 2 S homeolog): marker via orthology, IEA based on DES (Hsa)
- tshr.S (thyroid stimulating hormone receptor S homeolog): implicated via orthology, IEA based on TSHR (Hsa)
- agt.S (angiotensinogen S homeolog): implicated via orthology, IEA based on AGT (Hsa)
- agt.L (angiotensinogen L homeolog): implicated via orthology, IEA based on AGT (Hsa)
- dchs1.L (dachsous cadherin-related 1 L homeolog): implicated via orthology, IEA based on DCHS1 (Hsa)
- des.2.L (desmin, gene 2 L homeolog): marker via orthology, IEA based on DES (Hsa)
- fbn1.S (fibrillin 1 S homeolog): implicated via orthology, IEA based on FBN1 (Hsa)
- flna.L (filamin A L homeolog): implicated via orthology, IEA based on FLNA (Hsa)
- flna.S (filamin A S homeolog): implicated via orthology, IEA based on FLNA (Hsa)
- des.S (desmin, gene 1 S homeolog): marker via orthology, IEA based on DES (Hsa)
- des.L (desmin, gene 1 L homeolog): marker via orthology, IEA based on DES (Hsa)
- tshr.L (thyroid stimulating hormone receptor L homeolog): implicated via orthology, IEA based on TSHR (Hsa)

Further genes annotated to more specific terms (2):
- sh3pxd2b.L (SH3 and PX domains 2B L homeolog)
- sh3pxd2b.S (SH3 and PX domains 2B S homeolog)
